Organism: Homo sapiens
Source: Gene Ontology annotations
Aspect: molecular function
Evidence codes: IGI genetic interaction; IMP mutant phenotype; NAS non-traceable author statement

Genes annotated directly (2):
- EDA (ectodysplasin A): enables, IMP PMID:27144394
- NGF (nerve growth factor): enables, IGI with NGFR PMID:11927634

Complexes and other annotated entities (2):
- Soluble tumor necrosis factor complex: enables, NAS PMID:33324405
- Transmembrane tumor necrosis factor complex: enables, NAS PMID:33324405

GO term: death receptor agonist activity
Interacting with a death receptor such that the proportion of death receptors in an active form is increased. Ligand binding to a death receptor often induces a conformational change to activate the receptor.
Identifier: GO:0038177
Synonyms: death receptor activator activity
Parent terms: is a receptor ligand activity
